Organism: Homo sapiens
Source: Enrichr library Reactome 2022
Set type: genes taking part in a curated pathway
Resource: https://reactome.org/download-data

Genes (27):
CLSTN1 CSF2 CSF2RA CSF2RB GAB2 GRB2 IL2 IL2RA IL2RB IL2RG IL3 IL3RA IL5 IL5RA INPP5D INPPL1 JAK1 JAK2 JAK3 PIK3CA PIK3CB PIK3R1 PIK3R2 PIK3R3 PTPN6
SHC1 SOS1

Gene list: Interleukin Receptor SHC Signaling R-HSA-912526
